Organism: Danio rerio
Source: ZFIN single-gene phenotypes, by affected structure or process
Aspect: biological process

Genes whose perturbation gives this phenotype (1):
- pink1 (PTEN induced kinase 1): (disrupted) WT + MO5-pink1 ZDB-PUB-130313-12

Phenotype: regulation of hypoxia-inducible factor-1alpha signaling pathway
Any process that modulates the frequency, rate or extent of hypoxia-inducible factor-1alpha signaling pathway.
Identifier: GO:1902071
Synonyms: regulation of HIF1alpha pathway; regulation of hypoxia-inducible factor-1alpha signalling pathway
Parent terms: is a regulation of intracellular signal transduction
Regulates: regulates hypoxia-inducible factor-1alpha signaling pathway
